Absent fingernail
Homo sapiens, DisGeNET, all sources

UMLS: C1844554
Class: Congenital Abnormality

Score 0.1 to 0.3 (19):
APC ATP6V1B2 BCR COL7A1 CRKL RBPJ KCNH1 LRP4 MMP1 NOTCH1 ROR2 MAPK1 NOG DLL4 TBC1D24 ARHGAP31 DOCK6 PORCN EOGT
